Organism: Sus scrofa
Source: Gene Ontology annotations
Aspect: biological process
Evidence codes: IDA direct assay

Genes annotated directly (1):
- RLN2 (relaxin 2): involved in, IDA PMID:21272344

Further genes annotated to more specific terms (1):
- ZPR1 (ZPR1 zinc finger)

GO term: blastocyst growth
An increase in size of a blastocyst due to expansion of the blastocoelic cavity cell shape changes and cell proliferation.
Identifier: GO:0001832
Parent terms: is a developmental growth; part of blastocyst development
Child terms with annotated genes: inner cell mass cell proliferation (1); trophectodermal cell proliferation (1)
